Gene list: hydro-lyase activity
Species: Homo sapiens
Database: Harmonizome dataset GO Molecular Function Annotations 2015
Description: Catalysis of the cleavage of a carbon-oxygen bond by elimination of water. (Gene Ontology, GO_0016836)
Link: http://amigo.geneontology.org/amigo/term/GO:0016836
Set type: molecular function

Genes (44):
ACO1, ACO2, ACOD1, ALAD, APIP, AUH, CA1, CA11, CA12, CA13, CA14, CA2, CA3, CA4, CA5A, CA5B, CA6, CA7, CA8, CA9, ECHS1, EHHADH, ENO1, ENO2, ENO3,
ENOSF1, FASN, FH, GMDS, HACD2, HACD3, HACD4, HADHA, HADHB, HSD17B4, L3HYPDH, NAXD, PARK7, PCBD1, PCBD2, PUS1, TGDS, UROC1, UROS
